Phenotype: mating, meiosis, and sporulation without starvation
Species: Schizosaccharomyces pombe
Database: PomBase single-locus phenotype annotations
Description: A cellular process phenotype in which haploid cells mate and undergo meiotic nuclear division and sporulation in the presence of nutrients, notably nitrogen and glucose. Normally, fission yeast mate, undergo meiosis, and sporulate only under conditions of nitrogen and carbon starvation.
Identifier: FYPO:0006107
Synonyms: conjugation, meiosis, and sporulation without starvation; mating, meiotic nuclear division, and sporulation without starvation; meiotic cell cycle in presence of nutrients; meiotic cell cycle without starvation
Parent terms: is a abnormal meiotic cell cycle

Genes whose perturbation gives this phenotype (1):
- rst2 (DNA-binding transcription factor, glucose starvation sensing, Rst2): rst2+ (wild_type, Overexpression, microscopy) PMID:29316864
